# Ovarian tumor domain proteases

Organism: Homo sapiens
Source: miEAA, miRPathDB Reactome mature

microRNAs (34):
- hsa-miR-130b-3p
- hsa-miR-301a-3p
- hsa-miR-6730-5p
- hsa-miR-18a-5p
- hsa-miR-92a-1-5p
- hsa-miR-106a-5p
- hsa-miR-125a-5p
- hsa-miR-663a
- hsa-miR-19a-3p
- hsa-miR-320c
- hsa-miR-3666
- hsa-miR-130a-3p
- hsa-miR-200c-5p
- hsa-miR-24-3p
- hsa-miR-3144-3p
- hsa-miR-638
- hsa-miR-583
- hsa-miR-2054
- hsa-miR-193a-5p
- hsa-miR-6716-5p
- hsa-miR-1287-5p
- hsa-miR-19b-3p
- hsa-miR-518c-3p
- hsa-miR-454-3p
- hsa-miR-6760-5p
- hsa-miR-3678-3p
- hsa-miR-301b-3p
- hsa-miR-200c-3p
- hsa-miR-653-5p
- hsa-miR-29b-3p
- hsa-miR-106b-5p
- hsa-miR-221-3p
- hsa-miR-20b-5p
- hsa-miR-4295
